GO term: regulation of carbohydrate catabolic process
Species: Rattus norvegicus
Database: Gene Ontology annotations
Description: Any process that modulates the frequency, rate, or extent of the chemical reactions and pathways resulting in the breakdown of carbohydrates.
Identifier: GO:0043470
Parent terms: is a regulation of carbohydrate metabolic process; is a regulation of catabolic process
Regulates: regulates carbohydrate catabolic process
Child terms with annotated genes: regulation of glycogen catabolic process (15); regulation of glycolytic process (60); regulation of pentose-phosphate shunt (4)
Aspect: biological process
Evidence codes: ISO sequence orthology

Genes annotated directly (1):
- Scarb2 (scavenger receptor class B, member 2): involved in, ISO

Further genes annotated to more specific terms (77):
Mlxipl Pomc Ppara Ppargc1a Ddit4 Ppp1r3b Mir1 Mtch2 Arnt Tp53 Prxl2c Avpr1a Phkg2 Ncor1 Pfkfb3 Eif6 Ifng Prkaa1 Phka1 Mif Slc4a1 P2rx7 Psen1 Gck Actn3
Prkag3 Ppp1cb Htr2a Arl2 Ppp1r3e Hsd11b1 Ier3 Myc Igf1 Slc4a4 Ppp1ca Prkag2 Ppp1r3d Ppp1r3c Esrrb Git1 Prkaca Gpd1 Src Zbtb7a Insr Trim63 Hif1a Mir1a-1 Ogt
Ins2 Prkaa2 Ep300 Adcy10 Fbp1 Hmgb1 Nupr1 Il3 Flcn Stat3 Uchl1 Adra1b Tigar Slc2a6 Aldob Ppp2ca App Sirt6 Jmjd8 Cbfa2t3 Pfkfb1 Trex1 Hdac4 Zbtb20 Prkag1
Phkb Myog
